GO term: mitogen-activated protein kinase p38 binding
Species: Canis lupus familiaris
Database: Gene Ontology annotations
Description: Binding to mitogen-activated protein kinase p38, an enzyme that catalyzes the transfer of phosphate from ATP to hydroxyl side chains on proteins in response to mitogen activation.
Identifier: GO:0048273
Synonyms: MAPK p38 binding
Parent terms: is a mitogen-activated protein kinase binding
Aspect: molecular function
Evidence codes: IEA electronic annotation

Genes annotated directly (3):
- DUSP10 (dual specificity phosphatase 10): enables, IEA
- DUSP16 (dual specificity phosphatase 16): enables, IEA
- PRMT1 (protein arginine methyltransferase 1): enables, IEA
